Disease: primary ciliary dyskinesia 43
Species: Xenopus laevis
Database: Alliance of Genome Resources disease annotations
Description: A primary ciliary dyskinesia characterized by reduced generation of multiple motile cilia, onset of respiratory insufficiency soon after birth, recurrent upper and lower respiratory infections,variable infertility, and laterality defects in about half of patients that has material basis in heterozygous mutation in FOXJ1 on chromosome 17q25.1.
Identifier: DOID:0111856
Synonyms: CILD43; FOXJ1-RELATED DISORDER; primary ciliary dyskinesia 43 with or without situs inversus
Parent terms: is a autosomal dominant disease; is a primary ciliary dyskinesia
Evidence codes: IEA electronic annotation

Associated genes (4):
- foxj1.2.L (forkhead box J1, gene 2 L homeolog): implicated via orthology, IEA based on FOXJ1 (Hsa)
- foxj1.2.S (forkhead box J1, gene 2 S homeolog): implicated via orthology, IEA based on FOXJ1 (Hsa)
- foxj1.L (forkhead box J1 L homeolog): implicated via orthology, IEA based on FOXJ1 (Hsa)
- foxj1.S (forkhead box J1 S homeolog): implicated via orthology, IEA based on FOXJ1 (Hsa)
